ptdins
Homo sapiens, Harmonizome dataset GeneRIF Biological Term Annotations

Set type: biological term
Association: gene-biological term associations from literature-supported statements describing functions of genes
Measurement: association by literature curation

Genes (16):
- CD247 (CD247 molecule)
- CXCL10 (C-X-C motif chemokine ligand 10)
- CXCL11 (C-X-C motif chemokine ligand 11)
- CXCL9 (C-X-C motif chemokine ligand 9)
- DVL1 (dishevelled segment polarity protein 1)
- GOLPH3 (golgi phosphoprotein 3)
- IL13 (interleukin 13)
- INPP5D (inositol polyphosphate-5-phosphatase D)
- INPPL1 (inositol polyphosphate phosphatase like 1)
- LRP6 (LDL receptor related protein 6)
- NCF4 (neutrophil cytosolic factor 4)
- PI4K2A (phosphatidylinositol 4-kinase type 2 alpha)
- PI4K2B (phosphatidylinositol 4-kinase type 2 beta)
- PI4KA (phosphatidylinositol 4-kinase alpha)
- PLCB1 (phospholipase C beta 1)
- TEC (tec protein tyrosine kinase)
